Organism: Homo sapiens
Source: Enrichr library Rummagene signatures
Set type: gene sets mined from supplementary tables of open-access papers
Resource: https://rummagene.com/

Labelled down (89):
ETFA, ATP5MF, COX7A2P2, UQCRFS1, LDHA, IDH3G, TOMM70, PDHB, ATP5F1D, MTRR, ATP5PO, OGDH, RHOT2, NDUFA2, ALAS1, IMMT, ABCB7, ATP5MC1, IDH1, COX15, LRPPRC, PDHA1, TIMM10, NDUFB7, GOT2,
ATP6V1E1, NDUFV2, HCCS, NDUFB8, POLR2F, HADHA, CPT1A, GRPEL1, MGST3, CYB5R3, OPA1, COX7A2, FH, DLD, NDUFA3, ATP6V1C1, SUCLA2, SURF1, COX5B, RHOT1, TOMM22, NDUFA9, HADHB, CYC1, ATP6V1H,
NDUFS6, PDHX, MRPL15, OXA1L, UQCRFS1P1, UQCRC1, NDUFS1, CS, NDUFV1, VDAC1, COX17, SDHB, IDH3A, MRPL11, UQCRC2, MDH1, ATP6AP1, NDUFS3, SUCLG1, ALDH6A1, ATP6V1D, PRDX3, GLUD1, AFG3L2, GLUD2,
MRPL34, TIMM17A, SLC25A11, ATP5F1A, TIMM8B, PHB2, DLAT, TIMM13, ATP6V1G1, ACADSB, NDUFS2, ACAT1, SDHC, IDH3B

Set: PMC5364060-NIHMS808256-supplement-supp table1.xlsx-ST1a-LS Pathways Down - Genes-Oxidative Phosphorylation
Study: PMC5364060
